Organism: Rattus norvegicus
Source: PathWhiz, Enrichment Map gene sets
Note: members projected from human orthologs

Genes (8):
Acat1, Hsd17b10, Acss3, Hadh, Acads, Acadl, Acaa2, Echs1

Pathway: Mitochondrial Beta-Oxidation of Short Chain Saturated Fatty Acids
Identifier: PW000171
